# Positive 2,4-dinitrophenylhydrazine urine test

Organism: Homo sapiens
Source: Human Phenotype Ontology gene annotations

Positive (abnormal) result of the 2,4-dinitrophenylhydrazine urine test, which indicates the presence of alpha-ketoacids in the urine.

Genes with this phenotype in their diseases (1):
- BCKDHA (branched chain keto acid dehydrogenase E1 subunit alpha): maple syrup urine disease type 1A (OMIM:248600)

Identifier: HP:6000124
Parent terms: is a Elevated urine keto acid level
